Organism: Xenopus laevis
Source: Alliance of Genome Resources disease annotations
Evidence codes: IEA electronic annotation

Associated genes (2):
- dzip1l.L (DAZ interacting zinc finger protein 1-like L homeolog): implicated via orthology, IEA based on DZIP1L (Hsa)
- dzip1l.S (DAZ interacting zinc finger protein 1-like S homeolog): implicated via orthology, IEA based on DZIP1L (Hsa)

Disease: polycystic kidney disease 5
A autosomal recessive polycystic kidney disease that has material basis in autosomal dominant inheritance of homozygous mutation in the DZIP1L gene on chromosome 3q22.
Identifier: DOID:0080273
Synonyms: DZIP1L-RELATED CONDITION; PKD5
Parent terms: is a autosomal recessive polycystic kidney disease
